Organism: Rattus norvegicus
Source: Gene Ontology annotations
Aspect: biological process
Evidence codes: IEA electronic annotation; ISO sequence orthology

Genes annotated directly (3):
- Vegfa (vascular endothelial growth factor A): involved in, ISO
- Notch1 (notch receptor 1): involved in, IEA; ISO
- Hey2 (hes-related family bHLH transcription factor with YRPW motif 2): acts upstream of or within, ISO

GO term: cardiac vascular smooth muscle cell development
The process whose specific outcome is the progression of a cardiac vascular smooth muscle cell over time, from its formation to the mature state.
Identifier: GO:0060948
Synonyms: heart vascular smooth muscle cell development
Parent terms: is a cardiac cell development; is a vascular associated smooth muscle cell development; part of cardiac vascular smooth muscle cell differentiation
